GO term: mitochondrial glycyl-tRNA aminoacylation
Species: Saccharomyces cerevisiae S288C
Database: Gene Ontology annotations
Description: The process of coupling glycine to glycyl-tRNA in a mitochondrion, catalyzed by glycyl-tRNA synthetase. In tRNA aminoacylation, the amino acid is first activated by linkage to AMP and then transferred to either the 2'- or the 3'-hydroxyl group of the 3'-adenosine residue of the tRNA.
Identifier: GO:0070150
Parent terms: is a glycyl-tRNA aminoacylation; is a tRNA aminoacylation for mitochondrial protein translation
Aspect: biological process
Evidence codes: IBA biological aspect of ancestor; IEA electronic annotation; IMP mutant phenotype

Genes annotated directly (2):
- GRS2 (putative glycine--tRNA ligase): involved in, IBA
- GRS1 (glycine--tRNA ligase): involved in, IMP PMID:10874035; IBA; IEA
